# Delayed skeletal maturation (part 1 of 2)

Organism: Homo sapiens
Source: Human Phenotype Ontology gene annotations

A decreased rate of skeletal maturation. Delayed skeletal maturation can be diagnosed on the basis of an estimation of the bone age from radiographs of specific bones in the human body.

Genes with this phenotype in their diseases (369):
- AARS1: Trichothiodystrophy (ORPHA:33364, occasional)
- ABCC9: Cantú syndrome (ORPHA:1517, frequent); hypertrichotic osteochondrodysplasia Cantu type (OMIM:239850)
- ABCD4: methylmalonic acidemia with homocystinuria, type cblJ (OMIM:614857, 1/2)
- ACAN (aggrecan): spondyloepiphyseal dysplasia, Kimberley type (OMIM:608361)
- ACVR1: Fibrodysplasia ossificans progressiva (ORPHA:337, very rare)
- ADAMTS10: Weill-Marchesani syndrome (ORPHA:3449, occasional)
- ADAMTS17: Weill-Marchesani syndrome (ORPHA:3449, occasional)
- ADAMTSL2: geleophysic dysplasia 1 (OMIM:231050, 12/13); Geleophysic dysplasia (ORPHA:2623, frequent)
- AGA: Aspartylglucosaminuria (ORPHA:93, occasional); aspartylglucosaminuria (OMIM:208400)
- AHSG: Alopecia-intellectual disability syndrome (ORPHA:2850, very frequent)
- AIFM1: spondyloepimetaphyseal dysplasia, Bieganski type (OMIM:300232)
- ALDH18A1 (aldehyde dehydrogenase 18 family member A1): hereditary spastic paraplegia 9A (OMIM:601162); ALDH18A1-related de Barsy syndrome (OMIM:219150)
- ALG9: ALG9-congenital disorder of glycosylation (OMIM:608776, 1/4)
- ANAPC1 (anaphase promoting complex subunit 1): Rothmund-Thomson syndrome type 1 (OMIM:618625, 2/10); Rothmund-Thomson syndrome type 1 (ORPHA:221008, very rare)
- ANKRD11: KBG syndrome (OMIM:148050, 4/4); KBG syndrome (ORPHA:2332, frequent)
- ANKRD17: Chopra-Amiel-Gordon syndrome (OMIM:619504, 2/34)
- ANOS1: Kallmann syndrome (ORPHA:478, occasional)
- ANTXR1: GAPO syndrome (OMIM:230740, 3/4); GAPO syndrome (ORPHA:2067, very frequent)
- ARID1A: intellectual disability, autosomal dominant 14 (OMIM:614607, 2/3); Coffin-Siris syndrome (ORPHA:1465, frequent)
- ARID1B: Coffin-Siris syndrome 1 (OMIM:135900); Coffin-Siris syndrome (ORPHA:1465, frequent)
- ARID2: Coffin-Siris syndrome 6 (OMIM:617808, 1/2); Coffin-Siris syndrome (ORPHA:1465, frequent)
- ASCC3: intellectual developmental disorder, autosomal recessive 81 (OMIM:620700, 1/9)
- ATR: Seckel syndrome (ORPHA:808, very frequent); Seckel syndrome 1 (OMIM:210600)
- ATRIP: Seckel syndrome (ORPHA:808, very frequent)
- ATRX: intellectual disability-hypotonic facies syndrome, X-linked, 1 (OMIM:309580)
- B3GAT3: Larsen-like syndrome, B3GAT3 type (OMIM:245600, occasional)
- BAZ1B: Williams syndrome (ORPHA:904, occasional)
- BMP15: 46,XX gonadal dysgenesis (ORPHA:243, frequent)
- BMP2: short stature, facial dysmorphism, and skeletal anomalies with or without cardiac anomalies 1 (OMIM:617877)
- BMPR1B: acromesomelic dysplasia 3 (OMIM:609441, 1/1)
- BNC1: 46,XX gonadal dysgenesis (ORPHA:243, frequent)
- BRAF (B-Raf proto-oncogene, serine/threonine kinase): LEOPARD syndrome 3 (OMIM:613707, 1/1); Noonan syndrome (ORPHA:648, frequent); cardiofaciocutaneous syndrome 1 (OMIM:115150)
- BRD4: Cornelia de Lange syndrome 6 (OMIM:620568, 1/1); Cornelia de Lange syndrome (ORPHA:199, very frequent)
- BRF1 (BRF1 general transcription factor IIIB subunit): cerebellar-facial-dental syndrome (OMIM:616202, 4/6); Cerebellar-facial-dental syndrome (ORPHA:444072, frequent)
- BTK: isolated growth hormone deficiency type III (OMIM:307200, 4/4)
- BUD23: Williams syndrome (ORPHA:904, occasional)
- CARS1: Trichothiodystrophy (ORPHA:33364, occasional)
- CBL: Noonan syndrome (ORPHA:648, frequent)
- CCBE1 (collagen and calcium binding EGF domains 1): Hennekam lymphangiectasia-lymphedema syndrome 1 (OMIM:235510)
- CCDC141: Kallmann syndrome (ORPHA:478, occasional)
- CCDC8: 3M syndrome (ORPHA:2616, very frequent)
- CD96: C syndrome (OMIM:211750)
- CDC45: Ear-patella-short stature syndrome (ORPHA:2554, very frequent)
- CDC6: Meier-Gorlin syndrome 5 (OMIM:613805, 1/1); Ear-patella-short stature syndrome (ORPHA:2554, very frequent)
- CDK4: primary autosomal recessive microcephaly 31 (OMIM:621507, 1/2)
- CDKN1C: IMAGe syndrome (OMIM:614732, 10/11)
- CDT1: Meier-Gorlin syndrome 4 (OMIM:613804, 2/3); Ear-patella-short stature syndrome (ORPHA:2554, very frequent)
- CENPE: Seckel syndrome (ORPHA:808, very frequent)
- CEP152: Seckel syndrome 5 (OMIM:613823, 4/6); Seckel syndrome (ORPHA:808, very frequent)
- CEP295: Seckel syndrome (ORPHA:808, very frequent)
- CEP57: mosaic variegated aneuploidy syndrome 2 (OMIM:614114, 1/1)
- CEP63: Seckel syndrome (ORPHA:808, very frequent)
- CHD7: Kallmann syndrome (ORPHA:478, occasional); Normosmic congenital hypogonadotropic hypogonadism (ORPHA:432, very frequent)
- CHP1: spastic ataxia 9, autosomal recessive (OMIM:618438, 1/2)
- CHST3: spondyloepiphyseal dysplasia with congenital joint dislocations (OMIM:143095); Larsen-like syndrome, B3GAT3 type (OMIM:245600, occasional)
- CILK1: Cranioectodermal dysplasia 6 (OMIM:621337, 1/1)
- CKAP2L: Filippi syndrome (ORPHA:3255, frequent)
- CLIP2: Williams syndrome (ORPHA:904, occasional)
- COL2A1: Legg-Calve-Perthes disease (OMIM:150600); Dysspondyloenchondromatosis (ORPHA:85198, frequent); Legg-Calvé-Perthes disease (ORPHA:2380, very frequent)
- COX4I1: mitochondrial complex IV deficiency, nuclear type 16 (OMIM:619060, 1/1)
- COX4I2: Exocrine Pancreatic Insufficiency, Dyserythropoietic Anemia, and Calvarial Hyperostosis (OMIM:612714, 3/5)
- CPAP: Seckel syndrome (ORPHA:808, very frequent)
- CPLX1: Wolf-Hirschhorn syndrome (ORPHA:280, frequent); Wolf-Hirschhorn syndrome (OMIM:194190)
- CREBBP: Rubinstein-Taybi syndrome due to 16p13.3 microdeletion (ORPHA:353281, frequent); Rubinstein-Taybi syndrome due to CREBBP mutations (OMIM:180849)
- CTBP1: Wolf-Hirschhorn syndrome (ORPHA:280, frequent); Wolf-Hirschhorn syndrome (OMIM:194190)
- CTNS: nephropathic cystinosis (OMIM:219800); Juvenile nephropathic cystinosis (ORPHA:411634, very rare)
- CUL7: 3M syndrome (ORPHA:2616, very frequent); 3M syndrome 1 (OMIM:273750, 1/1)
- CYB5A: 46,XY difference of sex development due to isolated 17,20-lyase deficiency (ORPHA:90796, very frequent)
- CYP11A1: 46,XY difference of sex development-adrenal insufficiency due to CYP11A1 deficiency (ORPHA:168558, very frequent); Inherited isolated adrenal insufficiency due to partial CYP11A1 deficiency (ORPHA:289548, very frequent)
- CYP17A1: 46,XY difference of sex development due to isolated 17,20-lyase deficiency (ORPHA:90796, very frequent); Congenital adrenal hyperplasia due to 17-alpha-hydroxylase deficiency (ORPHA:90793, frequent)
- CYP19A1 (cytochrome P450 family 19 subfamily A member 1): Aromatase deficiency (ORPHA:91, very frequent); aromatase deficiency (OMIM:613546, 3/3)
- DBR1: Trichothiodystrophy (ORPHA:33364, occasional)
- DCAF17: Woodhouse-Sakati syndrome (ORPHA:3464, very frequent)
- DCC: Kallmann syndrome (ORPHA:478, occasional); Horizontal gaze palsy with progressive scoliosis (ORPHA:2744, frequent)
- DDB2: Xeroderma pigmentosum (ORPHA:910, occasional)
- DHX37: 46,XY partial gonadal dysgenesis (ORPHA:251510, occasional)
- DNA2: Rothmund-Thomson syndrome type 4 (OMIM:620819, 4/4); Seckel syndrome (ORPHA:808, very frequent)
- DNAJC21: Shwachman-Diamond syndrome 1 (OMIM:260400); Shwachman-Diamond syndrome (ORPHA:811, frequent)
- DNAJC30: Williams syndrome (ORPHA:904, occasional)
- DONSON: Meier-Gorlin syndrome 10 (OMIM:621528, 2/2); microcephaly, short stature, and limb abnormalities (OMIM:617604, 6/29)
- DPF2: Coffin-Siris syndrome (ORPHA:1465, frequent)
- DPP6: intellectual developmental disorder, autosomal dominant 33 (OMIM:616311, 1/6)
- DUSP6: Kallmann syndrome (ORPHA:478, occasional); Normosmic congenital hypogonadotropic hypogonadism (ORPHA:432, very frequent)
- DVL1: autosomal dominant Robinow syndrome 1 (OMIM:180700)
- DYNC2LI1: Ellis-Van Creveld syndrome (ORPHA:289, occasional)
- EFL1: Shwachman-Diamond syndrome (ORPHA:811, frequent)
- EIF4H: Williams syndrome (ORPHA:904, occasional)
- ELN: Williams syndrome (ORPHA:904, occasional)
- EMX2: Kallmann syndrome (ORPHA:478, occasional); Normosmic congenital hypogonadotropic hypogonadism (ORPHA:432, very frequent)
- ENPP1 (ectonucleotide pyrophosphatase/phosphodiesterase 1): hypophosphatemic rickets, autosomal recessive, 2 (OMIM:613312)
- EP300 (EP300 lysine acetyltransferase): Rubinstein-Taybi syndrome due to CREBBP mutations (OMIM:180849)
- ERCC2: Trichothiodystrophy (ORPHA:33364, occasional); Xeroderma pigmentosum (ORPHA:910, occasional)
- ERCC3: Trichothiodystrophy (ORPHA:33364, occasional); Xeroderma pigmentosum (ORPHA:910, occasional)
- ERCC4 (ERCC excision repair 4, endonuclease catalytic subunit): Xeroderma pigmentosum (ORPHA:910, occasional)
- ERCC5: Xeroderma pigmentosum (ORPHA:910, occasional)
- ERI1: spondyloepimetaphyseal dysplasia, Guo-Campeau type (OMIM:620663, 1/1)
- ESR1: estrogen resistance syndrome (OMIM:615363, 1/1)
- EVC: Ellis-Van Creveld syndrome (ORPHA:289, occasional)
- EVC2: Ellis-Van Creveld syndrome (ORPHA:289, occasional)
- EXT1: Trichorhinophalangeal syndrome type 2 (ORPHA:502, very frequent)
- EXTL3: Skeletal dysplasia-T-cell immunodeficiency-developmental delay syndrome (ORPHA:508533, occasional)
- FAM111A: Autosomal dominant Kenny-Caffey syndrome (ORPHA:93325, frequent)
- FARSB: Rajab interstitial lung disease with brain calcifications 1 (OMIM:613658, 7/7)
- FBN1: geleophysic dysplasia 2 (OMIM:614185); Acromicric dysplasia (ORPHA:969, occasional); Weill-Marchesani syndrome 2, dominant (OMIM:608328, 1/1); 3 more
- FBXO11: intellectual developmental disorder with dysmorphic facies and behavioral abnormalities (OMIM:618089, 1/20)
- FEZF1: Kallmann syndrome (ORPHA:478, occasional)
- FGD1: Aarskog-Scott syndrome, X-linked (OMIM:305400, 5/8)
- FGF17: Kallmann syndrome (ORPHA:478, occasional); Normosmic congenital hypogonadotropic hypogonadism (ORPHA:432, very frequent)
- FGF8: Kallmann syndrome (ORPHA:478, occasional); Normosmic congenital hypogonadotropic hypogonadism (ORPHA:432, very frequent); hypogonadotropic hypogonadism 6 with or without anosmia (OMIM:612702)
- FGFR1: Kallmann syndrome (ORPHA:478, occasional); Normosmic congenital hypogonadotropic hypogonadism (ORPHA:432, very frequent); Osteoglosphonic dysplasia (ORPHA:2645, frequent)
- FGFRL1: Wolf-Hirschhorn syndrome (OMIM:194190)
- FIGLA: 46,XX gonadal dysgenesis (ORPHA:243, frequent)
- FKBP6: Williams syndrome (ORPHA:904, occasional)
- FLNB: spondylocarpotarsal synostosis syndrome (OMIM:272460); Spondylocarpotarsal synostosis (ORPHA:3275, occasional)
- FLRT3: Kallmann syndrome (ORPHA:478, occasional)
- FMR1: Xq27.3q28 duplication syndrome (ORPHA:261483, frequent)
- FOXA2: Combined pituitary hormone deficiencies, genetic forms (ORPHA:95494, occasional)
- FOXE1: Bamforth-Lazarus syndrome (OMIM:241850, 1/1)
- FOXP2: 7q31 microdeletion syndrome (ORPHA:251061, occasional)
- FSHB: hypogonadotropic hypogonadism 24 without anosmia (OMIM:229070); Isolated follicle stimulating hormone deficiency (ORPHA:52901, very frequent)
- FSHR: 46,XX gonadal dysgenesis (ORPHA:243, frequent)
- GATA4: 46,XY partial gonadal dysgenesis (ORPHA:251510, occasional)
- GBA1: Gaucher disease type 3 (ORPHA:77261, frequent); Gaucher disease type 1 (ORPHA:77259, very frequent)
- GDF5: Angel-shaped phalango-epiphyseal dysplasia (ORPHA:63442, occasional); brachydactyly type C (OMIM:113100, 1/2)
- GeneID:105259599: Silver-Russell Syndrome 1 (OMIM:180860)
- GET4: congenital disorder of glycosylation, type IIy (OMIM:620200, 1/1)
- GH1 (growth hormone 1): short stature due to growth hormone qualitative anomaly (OMIM:262650); isolated growth hormone deficiency type IB (OMIM:612781)
- GHR: Short stature due to partial GHR deficiency (ORPHA:314802, very frequent); Laron syndrome (OMIM:262500, 4/4); Laron syndrome (ORPHA:633, very frequent)
- GHRHR: isolated growth hormone deficiency, type 4 (OMIM:618157)
- GHSR: Short stature due to GHSR deficiency (ORPHA:314811, very frequent); short stature due to GHSR deficiency (OMIM:615925, occasional)
- GINS3: Meier-Gorlin syndrome 9 (OMIM:621512, 2/5)
- GJA1: oculodentodigital dysplasia, autosomal recessive (OMIM:257850)
- GLI1 (GLI family zinc finger 1): Ellis-Van Creveld syndrome (ORPHA:289, occasional)
- GLI2: Combined pituitary hormone deficiencies, genetic forms (ORPHA:95494, occasional); postaxial polydactyly-anterior pituitary anomalies-facial dysmorphism syndrome (OMIM:615849, 1/1)
- GMNN: Meier-Gorlin syndrome 6 (OMIM:616835, 2/2); Ear-patella-short stature syndrome (ORPHA:2554, very frequent)
- GNRH1: Normosmic congenital hypogonadotropic hypogonadism (ORPHA:432, very frequent)
- GNRHR: Normosmic congenital hypogonadotropic hypogonadism (ORPHA:432, very frequent)
- GPX4: Spondylometaphyseal dysplasia, Sedaghatian type (ORPHA:93317, very frequent)
- GRB10 (growth factor receptor bound protein 10): Silver-Russell syndrome due to maternal uniparental disomy of chromosome 7 (ORPHA:96182, very frequent)
- GTF2E2: Trichothiodystrophy (ORPHA:33364, occasional); trichothiodystrophy 6, nonphotosensitive (OMIM:616943, 1/2)
- GTF2H5: Trichothiodystrophy (ORPHA:33364, occasional)
- GTF2I: Williams syndrome (ORPHA:904, occasional)
- GTF2IRD1 (GTF2I repeat domain containing 1): Williams syndrome (ORPHA:904, occasional)
- GTF2IRD2 (GTF2I repeat domain containing 2): Williams syndrome (ORPHA:904, occasional)
- H19: Silver-Russell syndrome due to an imprinting defect of 11p15 (ORPHA:231140, very frequent); Silver-Russell syndrome due to 11p15 microduplication (ORPHA:231144, frequent)
- HDAC8 (histone deacetylase 8): Cornelia de Lange syndrome (ORPHA:199, very frequent)
- HESX1: Kallmann syndrome (ORPHA:478, occasional); Combined pituitary hormone deficiencies, genetic forms (ORPHA:95494, occasional)
- HMGA2: Silver-Russell syndrome 5 (OMIM:618908, 1/1)
- HRAS: Costello syndrome (ORPHA:3071, very frequent)
- HS6ST1: Kallmann syndrome (ORPHA:478, occasional); Normosmic congenital hypogonadotropic hypogonadism (ORPHA:432, very frequent)
- HSD17B4 (hydroxysteroid 17-beta dehydrogenase 4): d-bifunctional protein deficiency (OMIM:261515)
- HSPG2: Schwartz-Jampel syndrome type 1 (OMIM:255800); Schwartz-Jampel syndrome (ORPHA:800, occasional)
- HUWE1: intellectual developmental disorder, X-linked, syndromic, Turner type (OMIM:309590)
- IFT57: orofaciodigital syndrome 18 (OMIM:617927)
- IGF1: Growth delay due to insulin-like growth factor type 1 deficiency (ORPHA:73272, frequent); growth delay due to insulin-like growth factor type 1 deficiency (OMIM:608747, 1/1)
- IGF1R: Growth delay due to insulin-like growth factor I resistance (ORPHA:73273, very frequent); growth delay due to insulin-like growth factor I resistance (OMIM:270450, 2/4)
- IGF2: Silver-Russell syndrome due to an imprinting defect of 11p15 (ORPHA:231140, very frequent); Silver-Russell syndrome due to 11p15 microduplication (ORPHA:231144, frequent); Silver-Russell syndrome 3 (OMIM:616489); 1 more
- IHH: Acrocapitofemoral dysplasia (ORPHA:63446, very frequent)
- IL17RD: Kallmann syndrome (ORPHA:478, occasional)
- INPPL1: Opsismodysplasia (ORPHA:2746, very frequent)
- INSR: Donohue syndrome (OMIM:246200); Rabson-Mendenhall syndrome (ORPHA:769, occasional)
- ITCH: syndromic multisystem autoimmune disease due to ITCH deficiency (OMIM:613385, 1/1)
- ITGB6 (integrin subunit beta 6): Alopecia-intellectual disability syndrome (ORPHA:2850, very frequent)
- KARS1: leukoencephalopathy, progressive, infantile-onset, with or without deafness (OMIM:619147, 1/1)
- KCNJ2: Andersen-Tawil syndrome (OMIM:170390)
- KCNJ8: Cantú syndrome (ORPHA:1517, frequent)
- KIF15: 21q22.11q22.12 microdeletion syndrome (ORPHA:261323, occasional)
- KISS1: Normosmic congenital hypogonadotropic hypogonadism (ORPHA:432, very frequent); hypogonadotropic hypogonadism 13 with or without anosmia (OMIM:614842)
- KISS1R: Normosmic congenital hypogonadotropic hypogonadism (ORPHA:432, very frequent); hypogonadotropic hypogonadism 8 with or without anosmia (OMIM:614837)
- KMT2A: Wiedemann-Steiner syndrome (ORPHA:319182, frequent); Wiedemann-Steiner syndrome (OMIM:605130, occasional)
- KRAS: Noonan syndrome (ORPHA:648, frequent); cardiofaciocutaneous syndrome 1 (OMIM:115150); Noonan syndrome 3 (OMIM:609942)
- LETM1: Wolf-Hirschhorn syndrome (ORPHA:280, frequent); Wolf-Hirschhorn syndrome (OMIM:194190)
- LGR4: delayed puberty, self-limited (OMIM:619613)
- LHX4 (LIM homeobox 4): Combined pituitary hormone deficiencies, genetic forms (ORPHA:95494, occasional)
- LIMK1: Williams syndrome (ORPHA:904, occasional)
- LONP1: CODAS syndrome (OMIM:600373); CODAS syndrome (ORPHA:1458, very frequent)
- LPIN2: Majeed syndrome (OMIM:609628, 4/4)
- LSS: Alopecia-intellectual disability syndrome (ORPHA:2850, very frequent)
- LTBP2 (latent transforming growth factor beta binding protein 2): Weill-Marchesani syndrome (ORPHA:3449, occasional)
- LTBP3: brachyolmia-amelogenesis imperfecta syndrome (OMIM:601216); Acromicric dysplasia (ORPHA:969, occasional); geleophysic dysplasia 3 (OMIM:617809); 1 more
- LZTR1: Noonan syndrome (ORPHA:648, frequent)
- MADD: deeah syndrome (OMIM:619004, 2/14)
- MALT1 (MALT1 paracaspase): combined immunodeficiency due to MALT1 deficiency (OMIM:615468, 1/1)
- MAP2K1: cardiofaciocutaneous syndrome 1 (OMIM:115150)
- MAP2K2: cardiofaciocutaneous syndrome 1 (OMIM:115150)
- MAP3K1 (mitogen-activated protein kinase kinase kinase 1): 46,XY partial gonadal dysgenesis (ORPHA:251510, occasional)
- MAP3K7: cardiospondylocarpofacial syndrome (OMIM:157800, 3/5)

Identifier: HP:0002750
Synonyms: Delayed bone age; Delayed bone age before puberty; Delayed bone maturation; Delayed skeletal development; Retarded bone age; Skeletal maturation retardation
Parent terms: is a Abnormality of skeletal maturation
Child terms with annotated genes: Marked delay in bone age (3); Dysharmonic delayed bone age (1)
